BW373U86
Homo sapiens, DGIdb

Targets (6):
- OPRK1 (opioid receptor kappa 1): agonist; GuideToPharmacology
- OPRD1 (opioid receptor delta 1): agonist; GuideToPharmacology
- HPGD (15-hydroxyprostaglandin dehydrogenase): DTC
- CYP3A4 (cytochrome P450 family 3 subfamily A member 4): DTC
- CYP2C9 (cytochrome P450 family 2 subfamily C member 9): DTC
- OPRM1 (opioid receptor mu 1): agonist; GuideToPharmacology
